GO term: ultradian rhythm
Species: Macaca mulatta
Database: Gene Ontology annotations
Description: The specific actions or reactions of an organism that recur with a regularity more frequent than every 24 hours.
Identifier: GO:0007624
Parent terms: is a rhythmic process
Aspect: biological process
Evidence codes: IEA electronic annotation

Genes annotated directly (1):
- ENOX2 (ecto-NOX disulfide-thiol exchanger 2): involved in, IEA
